regulation of mitotic spindle assembly
Arabidopsis thaliana, Gene Ontology annotations

Any process that modulates the frequency, rate or extent of mitotic spindle assembly.

Identifier: GO:1901673
Synonyms: regulation of spindle assembly involved in mitosis
Parent terms: is a regulation of mitotic spindle organization; is a regulation of spindle assembly
Regulates: regulates mitotic spindle assembly
Aspect: biological process
Evidence codes: IBA biological aspect of ancestor

Genes annotated directly (1):
- AT2G04845 (Acyl-CoA N-acyltransferases (NAT) superfamily protein): involved in, IBA
